Organism: Sus scrofa
Source: Gene Ontology annotations
Aspect: biological process
Evidence codes: IBA biological aspect of ancestor; IEA electronic annotation; ISS sequence or structural similarity

Genes annotated directly (5):
- SAR1A (secretion associated Ras related GTPase 1A): involved in, ISS; IEA
- SAR1B (secretion associated Ras related GTPase 1B): involved in, ISS; IEA
- SCAP (SREBF chaperone): involved in, ISS
- SEC23A (SEC23 homolog A, COPII coat complex component): involved in, IBA
- SEC23B (SEC23 homolog B, COPII coat complex component): involved in, IBA

Genes annotated directly: involved in, IBA; IEA (5):
- SEC31A (SEC31 homolog A, COPII coat complex component)
- SEC24D (SEC24 homolog D, COPII coat complex component)
- SEC24B (SEC24 homolog B, COPII coat complex component)
- SEC24C (SEC24 homolog C, COPII coat complex component)
- SEC24A (SEC24 homolog A, COPII coat complex component)

Genes annotated directly: involved in, IEA (4):
TBC1D20, CIDEB, MIA3, SURF4

GO term: COPII-coated vesicle cargo loading
The formation of a macromolecular complex between the COPII coat proteins and proteins and/or lipoproteins that are going to be transported by the COPII vesicle to the Golgi.
Identifier: GO:0090110
Synonyms: cargo loading into COPII vesicle; cargo loading into COPII-coated vesicle; cargo selection into COPII-coated vesicle
Parent terms: is a vesicle cargo loading; is a intracellular transport; part of COPII-coated vesicle budding
